Organism: Mus musculus
Source: TFLink, small- and large-scale evidence

Targets (6):
Alpl, Fgf2, Hes1, Mybl2, Myc, Mycn

Transcription factor: Rbl1 (RB transcriptional corepressor like 1)
